# Clcn4-2

Organism: Mus musculus
Source: miEAA, miRTarBase mature

microRNAs (4):
mmu-miR-340-5p mmu-miR-7b-5p mmu-miR-425-5p mmu-miR-324-3p
